Organism: Mus musculus
Source: miEAA, NPInter mature

microRNAs (2):
- mmu-miR-330-3p
- mmu-miR-6240

microRNA set: Rps14
